Disease: ZIEGLER-HUANG SYNDROME
Species: Rattus norvegicus
Database: Rat Genome Database disease ontology annotations
Description: This disease is a bone marrow failure syndrome characterized by severe growth retardation responsive to growth hormone treatment, testicular hypoplasia, and progressive bone marrow failure, with thrombocytopenia and macrocytosis developing in childhood.
Identifier: DOID:9007427
Synonyms: BMFS8; Bone Marrow Failure Syndrome 8; ZHS
Parent terms: is a testicular disease; is a Growth Disorders; is a Bone Marrow Failure Disorders
Evidence codes: ISO sequence orthology

Genes annotated directly (1):
- Slc30a7 (solute carrier family 30 member 7): ISO from OMIM; ISO from ClinVar PMID:25741868
